# Primary Central Nervous System Lymphoma

Organism: Homo sapiens
Source: Harmonizome dataset DisGeNET Gene-Disease Associations
Set type: disease
Association: gene-disease associations curated from genetic association studies
Measurement: genetic association by data aggregation from genome-wide association and other genetic association studies

Genes (141):
CEBPZ, LOC102723407, RFC1, TBC1D9, NFKB1, MSH2, FOXP1, PIK3CD, TYMS, PRKCD, PIK3CB, SMUG1, IVL, KMT2D, TNFRSF13B, CCL19, CD79B, NR1I3, HRK, MYC, CCR7, EBF1, FOXP3, CCL2, TNFRSF17,
SLC2A1, BCL2, CDKN2A, PDLIM7, EXOSC3, NFKBIE, CD68, TFRC, TNFSF13B, MTOR, HDC, MALT1, CSF2, GNA13, ISYNA1, SLC19A1, RPS6KA1, HDGF, DHFR, LAMC2, TP53, CCDC8, PTGS2, SPG7, B2M,
TNFSF13, IL10, EIF4EBP1, IGH, CD274, SERPINC1, CXADR, MGMT, AZIN2, PDCD1LG2, ASL, HCRT, CXCL12, ANP32B, GADL1, CANX, ETV6, PDCD4, CASR, RTN4R, TYRO3, CIP2A, RTEL1, HAVCR1, PPP1R9A,
DSC3, CARD11, IBTK, ARHGEF5, S100A10, CXCL8, CD19, TNF, PASK, CD34, IGK, TBL1XR1, MTR, RPS6KA3, STAT6, BTK, MYD88, MUM1, SAMD14, BTG2, STAT3, BCL6, DAPK1, CXCL13, TENM4,
PIK3CA, MRC1, FAS, MBP, CIB1, PROM1, IL4, MTX1, IDH1, PTPN6, TRIM13, VEGFA, ITGB2, PIK3CG, KRT20, IRF2BP2, TIMELESS, MME, ABCB1, LOC102724971, MT-CO2, SPP1, TOX, CDKN1B, PIM1,
RPS6KA2, PRKAR1A, CD79A, BCR, CDKN1A, IRF4, MTHFR, MS4A1, TCN2, TNFAIP3, PDCD1, NR0B2, PTPRK, PRDM1, PECAM1, ARR3

Link: https://www.disgenet.org/browser/0/1/0/C0280803
